# carboxypeptidase activity (GO:0004180)

Organism: Caenorhabditis elegans
Source: WormEnrichr library Coexpression Predicted GO Molecular Function 2018
Set type: genes predicted for the term from their co-expression with genes already linked to it

Genes (167):
hmit-1.3, F56F10.1, alh-3, vha-6, Y47G6A.19, ketn-1, nhx-2, gly-8, got-1.2, srf-3, ctsa-1.2, unc-105, F35H10.10, osm-7, bar-1, inx-15, dhs-3, gly-5, lgc-21, trak-1, nhr-85, him-4, T16G12.1, fshr-1, C31H5.6,
ech-5, mca-2, acox-1.4, bli-3, mup-2, sdha-1, asp-3, gon-1, ugt-16, nhx-9, bcat-1, zipt-13, ges-1, pgp-3, kvs-5, K02F3.2, T06A4.3, nas-37, dpyd-1, eps-8, ugt-48, tax-6, T10H10.2, fut-8, AC3.5,
R07E3.1, ugt-6, C26B9.5, gldc-1, ZC434.9, gcp-2.1, haf-9, cpna-1, asb-2, aqp-7, dhcr-24, tba-4, kin-29, pept-1, Y32F6A.4, vha-4, daf-9, mrp-3, R09F10.1, prdh-1, F22E12.1, glt-1, B0303.11, K12H4.7, gcst-1,
cpz-2, asp-5, saeg-1, csq-1, ltah-1.2, pcp-1, cah-4, aat-6, cpr-5, Y32F6B.1, lev-11, inx-16, ugt-21, nkb-3, klp-4, gba-1, kin-2, sma-5, ctsa-2, suro-1, haf-4, ptc-3, K02G10.5, gst-36, vha-11,
fard-1, acox-1.6, kcc-2, C14H10.3, Y16B4A.2, dpy-18, rhr-1, exc-15, elo-2, amt-4, C38H2.2, unc-54, ipgm-1, F35C8.5, myrf-1, F32H5.1, kcc-1, tnt-2, ugt-12, ZC190.4, lgc-34, twk-8, ads-1, dapk-1, zipt-2.1,
mxl-3, cept-1, elo-3, spl-1, hex-2, pcp-3, ctsa-4.1, nhl-1, tdo-2, pbo-4, lin-18, ctsa-3.1, vha-16, nep-2, abt-4, apy-1, mct-3, unc-82, slc-36.2, mct-4, ugt-65, Y7A5A.1, C18B2.5, ugt-17, gta-1,
pcp-2, itr-1, aldo-1, alh-6, nhx-8, mrp-1, pcp-4, zyx-1, hyl-2, pept-3, famk-1, C05C8.7, vha-12, acox-1.2, vha-5, gsnl-1, asp-2
